# KLF1 (KLF transcription factor 1)

Organism: Homo sapiens
Source: ChEA3 tissue library, colon
Content: genes co-expressed with the factor in samples of this tissue

Co-expressed genes (300):
AHSP, IFIT1B, HBM, ALAS2, MYL4, HBQ1, FKBP8, HBG1, GZMH, TRBV7-3, KRT1, AC104389.1, ZNF683, HBG2, OR2W3, SLC4A1, FCRL6, FBXO7, FGFBP2, GATA1, TBX21, HEMGN, LIM2, EPB42, CD8A,
TRBV7-4, MATK, TRBV3-2, SLC25A39, PHOSPHO1, TRGC2, GZMM, KEL, MLC1, HEATR9, MPO, KLRK1, GYPB, GYPC, TRBV7-7, AC138649.1, CSTP1, S1PR5, PRTN3, NKG7, EOMES, RP4-742C19.12, TCL1B, CD8B, TBC1D10C,
ELANE, TRGC1, CTD-2545M3.6, CTSW, HBA2, TRBV7-9, RP11-1094M14.8, HBD, TRBV21-1, SLC25A37, CD3D, LAT, TRBV4-1, DMTN, RBM38, TRBC1, ARMH1, PRG2, HBB, C19orf84, GTSF1L, DHFRP2, LCK, DEFA4, SEPTIN1,
S1PR4, DEFT1P, ASH2LP1, CD6, SAP25, TSPAN32, IGHD, MYO1G, LYL1, RASAL3, C11orf21, RAB37, TRAV5, FAM78A, CRIP3, SASH3, DEFA1, CX3CR1, TRAC, HMGB3P32, R3HDM4, PVRIG, TRBC2, TRBV10-3, ITGAL,
UBB, PDCD1, ANXA2R, TRAV6, OR13A1, TMEM86B, TMCC2, TRBV6-1, PPM1M, DEF6, TRAV14DV4, FGD3, PYHIN1, KIR2DL3, NFE2, CD37, CORO1A, TSPO2, RASGRP2, OR2T8, TRAV12-1, CAMP, ITGB7, PGLYRP1, VPREB1,
GPSM3, SMIM1, RNF166, ARHGEF1, KCNAB2, ZAP70, PTPRCAP, ARHGAP45, UBA52, PSTPIP1, MSX2P1, TRAF3IP3, LIMD2, AGER, TRDC, GZMB, PCP2, RP11-330H6.5, PTCRA, WAS, NCF1B, GIMAP1-GIMAP5, CD79B, PRSS57, SAMD3,
CXorf65, ARHGAP30, EVL, APBB1IP, ACAP1, RGS19, FUT7, ARHGAP4, IL2RB, BIN2, TRAV24, FMNL1, CCM2, RGS14, GRAP2, ADAM8, ICAM3, NPRL3, CD7, LTB, MYO1F, KLRF1, CSK, STK10, DGKZ,
CD3E, PLCB2, P2RY8, MPP1, UBXN6, RP11-75L1.2, UCP2, ABHD17A, DEFA1B, DOK2, OSCAR, DEFA3, SIPA1, SH2D1B, SNCA, PIK3CD, ANK1, SH2D2A, FGR, CYTH4, DPEP2, GNLY, FCER2, ARRB2, ABTB1,
NCF1C, PTPN6, TRAV21, ANKRD13D, TRBV12-4, TCF7, CD2, PRF1, GAB3, CDKN2D, GATA3, ZNF671, C16orf54, ARHGDIB, BET1P1, TRAV12-2, PRAM1, ITGAM, BCL11B, TMC8, GPR18, TRGV10, TRAV8-1, C19orf38, TTC24,
PNMA3, CLEC2D, ADGRG5, TRGV9, SH2D3C, SYTL1, DNTT, PDE6H, AGAP2, CERKL, RP4-669L17.8, KATNBL1P5, RIN3, RAC2, FCMR, GPR171, HLA-C, CLDND2, CCR7, YPEL3, SELPLG, CDC42SE1, VAV1, FRAT1, HVCN1,
TMEM71, SSTR3, LRCH4, LY6G6F, TRBV6-6, GP9, TREML1, ARHGAP25, TRBV6-2, SUSD3, TRAV8-4, TRBV6-3, ITGB2, PLEKHF1, LSP1, GLT1D1, RP11-430K21.2, GRK6, IL18RAP, NRGN, FCHO1, GMFG, TRBV18, GIMAP7, CCL5,
ARHGAP9, PADI4, CARMIL2, CRISP3, ABCA7, LPAR2, MAL, MAP4K1, SPI1, ARAP1, CD244, KIR3DL2, ALOX5, PARVG, CARD11, CD48, KIR2DS1, ACRBP, RUNX3, RETN, KIR3DS1, THEM5, LILRA6, KLRC4-KLRK1, NFAM1
